Organism: Homo sapiens
Source: Enrichr library Virus-Host PPI P-HIPSTer 2020
Set type: human proteins that interact, or are predicted to interact, with a virus or viral protein
Resource: http://phipster.org/

Genes (29):
- H2AC25 (H2A clustered histone 25)
- H2AC21 (H2A clustered histone 21)
- H2AC4 (H2A clustered histone 4)
- H2AC12 (H2A clustered histone 12)
- UBC (ubiquitin C)
- ELAVL1 (ELAV like RNA binding protein 1)
- H2AJ (H2A.J histone)
- YWHAZ (tyrosine 3-monooxygenase/tryptophan 5-monooxygenase activation protein zeta)
- STAT3 (signal transducer and activator of transcription 3)
- APP (amyloid beta precursor protein)
- H2AC1 (H2A clustered histone 1)
- H2AC20 (H2A clustered histone 20)
- GRB2 (growth factor receptor bound protein 2)
- CAND1 (cullin associated and neddylation dissociated 1)
- H2AC6 (H2A clustered histone 6)
- H2AC11 (H2A clustered histone 11)
- H2AC14 (H2A clustered histone 14)
- H2AC18 (H2A clustered histone 18)
- CUL1 (cullin 1)
- H2AC7 (H2A clustered histone 7)
- ACBD7 (acyl-CoA binding domain containing 7)
- SUMO2 (small ubiquitin like modifier 2)
- H2AX (H2A.X variant histone)
- TP53 (tumor protein p53)
- H4C1 (H4 clustered histone 1)
- ING2 (inhibitor of growth family member 2)
- SNX6 (sorting nexin 6)
- CUL3 (cullin 3)
- CDK2 (cyclin dependent kinase 2)

Gene set: Human rhinovirus A71 3D
